Organism: Mus musculus (genes given as human orthologs)
Source: Harmonizome dataset Allen Brain Atlas Adult Mouse Brain Tissue Gene Expression Profiles
Set type: tissue
Association: gene-tissue associations by differential expression of gene across tissues
Measurement: gene expression by in situ hybridization

High expression (702):
NSMCE4A, FLT3LG, CCDC27, TNNI3K, E2F8, GPI, GNG12, PDLIM1, CDK2, UBXN2B, GLB1L2, RSF1, KNSTRN, MFSD2B, HP1BP3, FERD3L, OR6A2, RELL1, HDAC4, COL5A1, UBE2I, TMBIM4, CERCAM, KBTBD2, YKT6,
CLDN9, CD34, GXYLT2, LRRC8B, OR2T1, COX4I2, IFT54, CCL4, G3BP2, HOXC10, ANKRD29, CNOT7, VPS37B, PRRG1, IQGAP3, OVCH2, ANKRD17, DNAJB8, MAP3K5, NOAZFP, FBXL16, NCALD, IFRD2, LOC102723545, CCN1,
BNIP3L, PRRT3, IGDCC3, RPE65, TLE4, MAPK10, CUZD1, OR6F1, SAMD7, KHDRBS3, TLX1, AGBL1, BAIAP2L2, EIF4A2, SLC60A1, SERINC1, ZC3H14, FGF4, GALNT9, APH1A, PHC1, SPMIP10, MPHOSPH6, RTF2, DNAH14,
ARHGEF16, CDH18, PACS1, SUMO2, B3GALT2, FHIP1B, ABRA, ACOT12, PPWD1, PCNA, RPRM, SPIB, MAMSTR, CREBBP, THBS4, ELL2, DPPA2, VPS26A, FPGT, TANC2, C8orf34, PPID, RAB28, CNTN3, UNCX,
MSRB1, CRX, FBRSL1, CXorf65, TERF2, ZNF597, VKORC1L1, POLR2C, XKR5, NSD1, RBL1, TET3, STK38, NFYA, CDC25C, RPH3AL, DUSP23, PRDX2, EYA4, ADD1, GCM2, PIP5K1C, AGGF1, TP53INP1, ZBTB43,
IGSF21, TMEM179B, SLC25A45, MMP16, ME3, XKR7, ARL4D, MED9, AMMECR1L, AGPAT2, PHETA2, TRHDE, NUDT11, FDX1, TMEM236, ZNF606, FIZ1, PLEKHG5, ACTG2, TRIM59, EFHD2, ARHGAP25, RAB26, OSBPL10, ZMIZ2,
CCDC39, CD84, CPLX3, CAP1, CDRT4, NKAP, MMP17, GDF7, EFCAB6, PEX12, ZNF641, YPEL3, PXDN, MEMO1, MCM7, ATRIP, JADE2, PABPN1L, ANKLE2, CBR4, PRKCZ, BMP3, NR3C1, LRRC25, ZNF846,
PCDHA12, WDR4, RAB20, CD8A, MAPK1, GOSR1, TBC1D24, SPINT1, SYNJ1, GZF1, FOXM1, RNF207, HS3ST2, TMOD4, HELB, CALHM4, SSMEM1, POP4, VOPP1, ADAMTS9, INAVA, TNFAIP3, OSBPL11, SDR42E1, GJB3,
TPGS2, SH3GL3, UBE2E1, RGS18, ADAM17, CA1, SDK2, NPTX1, MYBL1, CHSY3, TAF9, AP4E1, PRPF38A, DENND1C, HACL2, FBXL20, GPD2, ETV5, PITX3, CST6, ASAP1, FEZF2, KLF13, PSD3, ARTN,
CCN2, ACAD10, FMR1, CIBAR1, HOXA5, IER5, ALDH3A1, OR51I2, ULK3, SLC30A7, ATP2B1, GRK3, KLRD1, PTK7, RNF24, MAP3K11, SNCB, DPY19L1, PTK2, CHMP2B, ANKRD33B, KIAA1217, FLRT1, WDR62, KNL1,
ZKSCAN2, POLR2F, DOCK2, GNB1L, WDR54, CRNKL1, ADORA1, ARL1, FNTB, NCAPH2, ATP1A1, CLSTN2, LIMCH1, MYSM1, BTBD8, CCKBR, KLHL42, ESCO2, TCTN3, CCND1, PLA2G3, ZDHHC24, PRKAA2, NCKAP1L, PRKRIP1,
VDAC1, PDE1A, TNFAIP2, DPY30, DLL4, ZIC4, FBLN2, POLA2, SLC30A2, CHMP1A, ZNF729, ZNF250, ASCC3, GRAMD1B, SLCO4C1, UBE2W, ZNF710, ESPNL, LAMB3, MVD, TREM1, SLF1, NDUFAF4, DDX19A, PLEKHM1,
SERPINB13, SLC4A10, FAM110C, RETREG3, ARNT, SLC35F1, NDST1, RXFP1, LRRTM3, CCAR2, ACIN1, PRSS16, CFAP45, NPAT, PCDHGA1, ACTR6, HCAR1, NBEA, CCNYL1, LMBRD2, GNPNAT1, PRKCE, SIRPB1, TRIB1, ZNRF2,
ADAM10, ZNF112, NOTUM, MSH4, B3GALT1, ASH1L, GMPR2, MAD1L1, GRM3, MRPL37, TBR1, IL20RB, WNT7A, BHLHA9, EFR3A, SCO1, KLC3, NR4A3, LARP4B, CLDN19, HAUS5, MDP1, DPEP3, PTBP3, FIGLA,
PRDM1, PLXNA2, DLG1, SASH3, SLC35B1, TENT2, PPP1R35, NXPH3, TDRD6, FOXS1, EFCAB7, SIRPA, C6orf141, PODN, LCP2, DMRT2, ARHGEF12, GZMA, POU2F2, RYR2, KRT36, RPGRIP1, NPL, NUDT4, DKK3,
POU5F1, AHRR, LEMD3, ASXL3, TGIF2LX, TBATA, PER1, PCDHA5, TAS1R2, PHRF1, CDH20, PKNOX2, SLC8A1, SLC1A5, SIRT1, SNX18, GALR3, THRA, CCDC146, NRAS, DOK5, KDM6B, CD3E, CYB561D1, WDSUB1,
ACYP1, OR52I2, KLHL41, ST6GALNAC6, ESF1, SEPHS2, ICA1, CYTIP, NSD3, FIBCD1, PTPN18, ALDH1B1, KLHL3, DDX42, IGFBP4, TTC9B, PDK1, VTI1A, RAD51C, SLMAP, PPP1R17, DEFB116, SFRP5, EPHB6, PPP1R3B,
LRP4, LYG1, MYL2, YPEL1, CASP4, KLF9, VPS29, PLA2G5, TATDN2, CHIT1, ID2, PNRC2, TXNL4B, EPHA5, INS, RGS11, SPATA19, COA5, NAA20, ATP7A, MET, CTSG, ZNF655, ALPK2, DDX54,
TYMP, RAI14, GRIA3, SSBP3, TESMIN, MAPK8, CARF, STX1B, FHL5, ERGIC1, STARD6, GNG2, RBIS, IGFN1, LDB2, BPIFA2, ZNF428, OR9Q1, CEP68, MACROD2, SYNJ2, ATP8B2, PLXNC1, ZNF239, ADCK5,
TMEM178A, DDX4, DIRAS2, MTERF2, KCNV1, NLRP6, RAB4B, DSC3, PAK5, TBCCD1, CWC25, RBM44, PLPP7, TSSC4, ST14, LGALS2, MFAP1, CHN1, DHH, CLPB, ABCC1, SPATA21, CHAC1, NOP53, POLR3C,
ZNF326, CRYL1, SLC25A23, GSC2, SP3, NEURL1B, SPATC1, IRF5, PPP4R3B, NUFIP2, BPIFB2, NEU4, SPRYD7, SEMA3E, PCDHB4, CCNB3, LAMC2, CDH11, EXOC3L4, MYL4, SRA1, EP300, IL17RA, ADRB1, SNAI1,
TMEM116, SLA, MANEA, BDH2, NT5C3A, SYTL2, ZNF394, CDK9, LY6G5B, FANCL, SMARCC1, SMNDC1, FAR1, ARC, PDSS2, NIBAN2, USP25, BORCS5, RALBP1, POLE, CPS1, HSD17B6, JMJD4, SCN2A, SLC35B3,
REN, SERINC2, ATP12A, RDH10, PHAF1, R3HDM2, DPEP2, CCDC125, OIP5, NCBP1, DHRS7B, ARFIP2, LOXL2, HOXD13, ADA, TRIM33, PRSS12, ADAM12, PER2, GPANK1, C1R, PDCD1LG2, KCNIP3, DTYMK, NUDT16L1,
XPOT, ING5, AK2, RAB33B, PTPN11, FBXO4, NFIB, CPE, MED1, CHMP6, CEP20, PRG2, DSN1, PPM1H, ARHGAP32, MAP3K21, ACSM5, RHOT2, NFIX, NUDCD3, YEATS4, PLA2G15, NETO1, MRPS24, NR3C2,
EMP3, FBXO46, CACNA1D, PRPF4, MYO9B, CD28, BUB1B, NSG2, SPC24, TBC1D8, SSTR4, CTNND2, CDK5R2, MORF4L2, ZNF560, SHPK, AKT3, ITGB3, FRMD6, EFNB1, PDZRN4, CASP7, GABPA, CABYR, ZNF613,
TRPC4AP, CBLC, CTPS2, PHYHIPL, RAPGEF2, GPR19, NR4A1, MBNL2, MGRN1, EIF4G3, IL12B, NECAB3, GATA3, STC2, CUL9, MAGEH1, RTF1, CORT, CASZ1, PCSK5, SLC35G6, UBA2, LHX6, FAM163B, MCTP1,
LAX1, CSRP3, OTC, ADCK1, STMND1, CAMK1, FAM131A, NMD3, NAT8, P2RX7, WDR17, ZAR1, SPATA2, OR8H1, ZRANB3, PCDH10, NT5C1B, TLK1, PCLO, RSL24D1, TMEM200A, SOAT1, RNF212, HNF1B, CNBP,
C1QTNF9B, ZNF408, OLFM1, ROGDI, DIO2, RRAS2, TSPYL5, CHP2, PGM2L1, NETO2, CXCR6, SSPN, TRMT9B, TEX13A, NAA16, NET1, QTMAN, NR2F1, IL17B, SP4, UNC50, TBX4, RNF43, PCID2, RIMS4,
COL6A1, DTWD1

Low expression (711):
TAPBP, TCEA3, TRIP11, GPR160, ATP11C, DDX60, PAX2, HAPSTR1, PSMG2, PNP, FAM221B, CCDC89, CHST7, GSTM2, PLPP4, MAB21L2, INMT, EPAS1, HEPHL1, LIPH, CCDC177, SPO11, SULT1C3, TRPM5, NHSL1,
SLC5A8, DNM2, TAFA5, SHLD1, SCN10A, PATL2, COL9A2, VGLL1, RIOX1, CDC50B, ITPKB, CHEK2, SPMIP3, TMF1, GNG7, TCN2, PAQR5, ZNF627, LOC101929327, ISCU, TEX35, ACTL7B, CHORDC1, CHAF1A, CDCA4,
ACTR5, TRARG1, VPS50, PDE3A, REG3G, SGCE, BMX, CEP120, CIB1, TAS2R40, PNPLA5, CYP1B1, RIC8B, OC90, MKNK1, CRYBG1, NSG1, IZUMO1R, MAEL, DECR1, GPC5, FITM1, EBF3, PPY, RTN4IP1,
PRSS41, TP53I13, PDCD2L, UBE2V2, HYAL3, SYCP2, NCF4, TFPI, CYP2E1, CD177, HDDC2, TTLL12, BMPR1B, GPR22, SLC25A25, DOCK11, PTPN22, HBEGF, BNC2, REPS1, CTXN2, CYP2C18, FFAR4, SOX15, FBXW2,
MYLK4, PEAR1, ZHX3, MSRB3, FAM90A1, SNRNP48, DDX52, SPATA22, TRIM26, FAM209B, WDR46, PIK3R4, B4GALNT2, NAA80, PRDM14, GKAP1, TIMP3, OR10A2, PKHD1, TMEM67, RNF7, INO80D, HEXIM2, ANKDD1B, DNAJB4,
OAS1, PAK2, GSAP, SECISBP2, RAB32, MGP, OR2AG1, FERMT3, MEPCE, SLAMF7, KASH5, KRT13, NID2, ANGPTL4, NOTCH4, TBX21, LAT2, MCM8, PLEKHM3, ERCC4, DPP6, CYP2C9, VSIG10, TXNRD3, TEX261,
PIKFYVE, PANX3, TYK2, GSTCD, CACFD1, LRRC49, ZCCHC4, ZBTB25, ZFHX3, CCDC34, MAP3K4, ZNF2, JKAMP, KLHL9, MSX1, CTNNAL1, NDUFA12, TGIF2, PPP4C, MRGPRE, PRKCH, PKP4, AVPR2, HCK, UVSSA,
MPND, FBXO5, TMEM176A, DTD1, SPR, WDR55, RGCC, COX10, IFNK, BCL6B, LRCOL1, LRAT, TIMM23, LARS2, TMEM225, VARS1, BET1, NECAP1, CENPU, TMED10, AMACR, LIPI, FIG4, LOC101929469, ADAMDEC1,
ZSWIM2, ZSWIM9, CAPN9, ASB14, IBTK, FAM185A, IRX4, PALS1, SH2D1A, CASKIN2, MIP, SERPINB2, ZNF462, POLR2B, TREX1, CDKAL1, PKD2L2, ECH1, JAG1, PTBP2, TMEM143, POLR3E, SBNO2, CAVIN3, CDK5RAP1,
SPATA20, OMP, PTPN13, CPSF2, CDR2, PDP2, SLC38A10, STYXL1, SIX1, GCH1, GLO1, LMOD2, STAB1, NOS2, ZSCAN22, RPA2, DACT1, ARMCX6, VEPH1, TLL2, ANGEL2, AAR2, ADAT1, KCTD4, CFAP161,
TEDC1, RAD17, HLTF, BBOX1, ENTPD2, SLC30A10, ZBTB7B, PIEZO2, ITGAX, IFNGR1, RPL27, SLC16A4, ANGEL1, RAD51B, NUCB1, UBLCP1, OSTM1, ISOC1, NFAM1, TMEM97, METAP1, ABCG2, EIF2B3, INTS2, TMEM231,
ELOF1, DNAAF11, RENBP, TRPM3, PTGFR, CDT1, KIF17, HSD17B2, MYCBPAP, PCDHB14, TMEM273, ERP27, MOSPD1, ZFAND2B, C1orf50, CDADC1, TSHZ1, MEI4, TBC1D12, MSH5, PHACTR3, YTHDC1, PDE6H, DPM3, ZFAND2A,
ATP2B3, USP19, PAPPA2, HOXB6, HGS, BCLAF3, ECSIT, SPAG7, OR52H1, CLPTM1, CGAS, CLEC4D, SPAG6, XDH, SPP1, NAPEPLD, TMEM106C, OASL, PPIH, BPHL, EML3, UTF1, DMWD, LAMTOR4, FAM20C,
NFATC2, XKR6, ST18, CFAP54, SLC2A3, STON1, MRPS23, EMG1, SPATS2, PUF60, BCL2L12, CDKN2A, MZT2A, ATOX1, TMEM204, TFE3, TKT, TSPAN8, UPK3BL1, CHERP, LANCL3, SAMD4A, PARVA, NFATC1, LMCD1,
FTMT, ZC2HC1C, PRPSAP2, CREG2, TNFRSF13C, CEP164, PABPC1L, SHE, AAMP, TSLIG1, ADH1C, ZDHHC19, EMC10, LRSAM1, PLD5, CLEC10A, IFT122, PMEL, BCS1L, AHCYL2, RLBP1, PTTG1IP, MOK, STK4, GPAT2,
GRIA4, KRT26, PHKB, LRRC61, SFRP2, ANKUB1, HEY2, GPRC5B, MRGPRX3, LRP2, LPO, TMIGD1, ANAPC1, TMEM53, CHRNE, TIRAP, RNASEH2B, DCK, LRFN5, SLC67A2, MAPKBP1, EMILIN2, C8orf58, DNAJC9, PBDC1,
COPS9, NUBP2, COL9A1, ZNF558, NDNF, MMP10, PLXNB2, UBQLNL, BBS2, TSKS, NOTO, UBN2, NPHS1, ARL6IP6, MCPH1, CISD2, RPS6KB2, CLDN2, EVA1A, PRDM9, ZFP82, NAALADL2, ADAM28, CHTF18, KRT75,
GPLD1, C17orf58, PRSS42P, CTNS, CHRNA3, MESD, OLIG3, NPFFR2, CREB3L1, RYR1, CCDC171, NANOS3, MARCHF10, RUBCNL, RTP1, LOC100506944, KIZ, EIF4ENIF1, EPB41L3, IFIT1, B3GNT2, MEGF11, IGFBP7, EGFL8, SERPINE2,
ADI1, BIN1, CD74, OR1D2, ENKUR, SHROOM4, CACNB2, ADAM32, NUP93, EMC6, ZNF202, SDCBP2, NSRP1, GGH, TRAPPC2, OR52B2, TFAP2E, MROH6, TREML1, AGTRAP, DOK1, UPK3B, PTTG1, DSCC1, SRD5A3,
CLCN1, PCSK4, SFT2D2, CABP4, CDC27, PAQR6, DYNLT2B, NOX3, LRRC43, GRHL2, LRRC27, OR14J1, HOXC8, SLC35A3, CST8, TSPAN7, SOX14, NTN3, TMCO5A, TTLL1, PRKCD, TOP3A, THUMPD1, ITGAL, RAP1GAP,
PAQR7, SNTG2, ANKS6, CDK20, CCM2, RTL3, COA8, TRIM3, GLI2, CLEC14A, ARPC2, SLC7A6OS, PIGK, SYAP1, ZNG1A, RIT1, GPR156, SLC12A5, FMO5, FMNL3, SERPIND1, CHSY1, RAD1, SMAD2, LRRC8C,
TGDS, FMOD, HSPB8, USP36, SNX24, TRIM68, EAF2, CLRN3, CTF1, RASIP1, ZNF23, ZBTB40, SMIM3, SNAPC4, CDX4, ABCC2, COX17, MRGPRG, DDRGK1, DTWD2, UBE2V1, KMT5C, ENPP1, FKBP11, KIAA0040,
RPP21, FPGS, PENK, BOK, BLOC1S6, DCUN1D4, SCP2, TRMT11, CUL4B, TMEM87B, C20orf141, S100A5, HCN3, NUP210L, TMEM26, PRAF2, PAM16, FHL1, ARHGAP36, PTRHD1, PLBD1, TSLIG2, ZC3H11D, IFT52, ASPM,
SLC38A9, KRT71, NAP1L4, MALSU1, TAPBPL, SIGIRR, TYW3, GEMIN5, LAMP2, LGR5, SH3PXD2B, SBK3, ZFAND5, HSPG2, MKNK2, MAGED2, CADM3, HIPK1, RTL1, FBXO17, UBXN1, DDX24, NEK5, TMBIM1, ZFP69,
MSS51, ACADS, CTDSP1, GPR153, HERC4, METRN, PSMA6, MYLK, TAS2R1, ACADSB, ZNF217, NSUN2, CYP27B1, OVCA2, MGMT, MYL9, ITGB1, PLK1, BNIP2, H1-3, COQ7, SNCG, QRSL1, RIOK2, SETD7,
DHRS13, OR7C1, TRAF5, TMEM252, MMP15, ALKBH6, CKLF, TMEM145, SPPL2C, CRISPLD2, ACE2, CLMB, HDX, MBD5, TCF7L1, CCDC158, FBP1, ATXN10, GTF3A, UFC1, SH3TC2, COPS7B, RANBP17, CAPN5, MTM1,
GPN3, KNTC1, RPL13, SCPEP1, ABHD10, TOP1MT, AXIN1, TLE5, GTF3C6, RBBP5, SLC25A27, SULT1B1, TMX2, METTL14, PROX2, IFNGR2, ANO10, PLA1A, TRNT1, EBP, ATP1A2, RAB39A, SARNP, RASSF2, BCAR1,
SSC4D, IL17RC, PDK4, SLC25A17, LVRN, TCF20, PRDX5, EZH1, HS6ST2, DNAJC18, TBX2, ISG20, UBR7, ODAD4, GPSM1, SEC11A, GPR107, ZNF518B, OR7A17, CD302, NBAS, KCNU1, DSP, SPARC, METTL21A,
SPTAN1, ST6GALNAC2, GNRH1, TCHP, E2F6, HSD17B13, RASA4, SFMBT2, TRIM9, WDR35, DRAXIN

Gene list: Posterolateral visual area, layer 6b
